Organism: Bos taurus
Source: Gene Ontology annotations
Aspect: biological process
Evidence codes: IEA electronic annotation; ISS sequence or structural similarity

Genes annotated directly (5):
- ADRA1A (adrenoceptor alpha 1A): involved in, IEA; ISS
- CAMK2D (calcium/calmodulin dependent protein kinase II delta): involved in, ISS
- MTPN (myotrophin): involved in, ISS; IEA
- PARP1 (poly(ADP-ribose) polymerase 1): involved in, ISS
- PRKCA (protein kinase C alpha): involved in, ISS

Genes annotated directly: involved in, IEA (8):
- ADRA1B (adrenoceptor alpha 1B)
- EDN1 (endothelin 1)
- HAND2 (heart and neural crest derivatives expressed 2)
- BMP10 (bone morphogenetic protein 10)
- SLC9A1 (solute carrier family 9 member A1)
- MEF2A (myocyte enhancer factor 2A)
- IGF1 (insulin like growth factor 1)
- PDE9A (phosphodiesterase 9A)

GO term: positive regulation of cardiac muscle hypertrophy
Any process that increases the rate, frequency or extent of the enlargement or overgrowth of all or part of the heart due to an increase in size (not length) of individual cardiac muscle fibers, without cell division.
Identifier: GO:0010613
Parent terms: is a regulation of cardiac muscle hypertrophy; is a positive regulation of muscle hypertrophy
Regulates: positively regulates cardiac muscle hypertrophy
Child terms with annotated genes: positive regulation of cell growth involved in cardiac muscle cell development (2)
